Organism: Homo sapiens
Source: Enrichr
Each entry lists genes associated with a disease.

## Gastric Polyposis
Genes: APC, SMAD4, MSH3, TREX1, ENG, BMPR1A

## Porokeratosis
Genes: FDPS, MVK, SART3, PMVK, SLC17A9, MVD, SSH1, RUSC1-AS1

## Central Precocious Puberty
Genes: LHB, MKRN3, GNAS, KISS1R, IGF1, GNRH1, PTGS2

## Portal Vein Thrombosis
Genes: SERPINC1, CTNNB1, TET2, MPL, MET, PIGM, JAK2

## Chilblain Lesions
Genes: IFIH1, RNASEH2C, RNASEH2B, TREX1, RNASEH2A, ADAR, SAMHD1

## Dysmorphism
Genes: TBCK, MYH3, WDR37, EP300, EP300-AS1, SMC1A

## Cystosarcoma Phyllodes
Genes: MED12, KMT2D, FLNA, RARA, SETD2

## Muscular Ventricular Septal Defect
Genes: ASXL2, HNRNPK, TMEM258, GATA6, MYRF, DNAJC19

## Bleeding Disorder
Genes: P2RY12, TBXA2R, RASGRP2, GP6, FLI1, F5, PTGS1

## Progressive Non-Fluent Aphasia
Genes: C9orf72, VCP, GRN, MAPT, CHMP2B, PSEN1, TREM2, TMEM106B

## Progressive Supranuclear Ophthalmoplegia
Genes: MAPT, TRA2B, SRSF2, STX6, EIF2AK3, MOBP

## Hypotriglyceridemia
Genes: CETP, SAR1B, APOC3, NGLY1, ANGPTL3

## Prostatitis
Genes: IL10, HGD, HLA-DPA1, PTPN22, BTK, HLA-DPB1, CTLA4, PRTN3

## Pseudo-TORCH Syndrome
Genes: IFIH1, OCLN, RNASEH2B, TREX1, USP18, ADAR, SAMHD1

## Arterial Tortuosity Syndrome
Genes: SMAD3, NT5E, TGFB2, SLC2A10, TGFBR1, TGFBR2

## Pseudohermaphroditism
Genes: GTF2A1L, LHCGR, HSD17B3-AS1, AKR1C2, HSD17B3, AKR1C1, AKR1C3, STON1-GTF2A1L

## Pseudoxanthoma Elasticum
Genes: ABCC2, XYLT1, ABCC6, ENPP1, XYLT2

## Cardiac Rhabdomyoma
Genes: PTCH2, IFNG, SUFU, PTCH1, TSC2, TSC1

## Congenital Macrodactylia
Genes: PIK3CA, AIP, AKT1, PTEN, TSC2, TSC1, GPR101

## Cor Pulmonale
Genes: TGFB1, FCGR2A, FLNA, BTK, CFTR

## Pulmonary Fibrosis And/Or Bone Marrow Failure
Genes: RTEL1-TNFRSF6B, TERT, TERC, RBM8A, PARN, RTEL1

## Pulmonary Hypertension With Hereditary Hemorrhagic Telangiectasia
Genes: HDAC5, BMPR2, HDAC4, HDAC1, CAV1, KCNK3, SMAD9

## Psychomotor Disorders
Genes: MECP2, RPS6KA3, CRH, ERCC6, VDAC1, ABAT, FOLR1

## Phocomelia
Genes: SF3B4, NIPBL, ESCO2, RBM8A, WNT7A, TBX5

## Lactose Intolerance
Genes: PGM3, MCM6, ENG, LCT, MTOR

## Stargardt Disease
Genes: KCNV2, CRB1, ABCA4, CNGB3, PRPH2, PROM1, BEST1

## Pyruvate Dehydrogenase Complex Deficiency Disease
Genes: PDHA1, PDHB, DLAT, DLD, LONP1

## Pyruvate Dehydrogenase Deficiency
Genes: PDHA1, PDHX, PDHB, DLAT, LONP1

## Sensory Neuropathy, Hereditary
Genes: NTRK1, SCN9A, ATL1, NGF, DNMT1, RETREG1

## Limb-girdle Muscle Atrophy
Genes: LMNA, DGUOK, FKRP, POMT1, SGCA, CRPPA, POLG, FKTN

## Neural Crest Tumor
Genes: HACE1, LMO1, MYCN, LIN28B, TOP2A, PHOX2B, ALK

## Congenital Exfoliative Erythroderma
Genes: ERCC2, ERCC3, MPLKIP, GTF2E2, GTF2H5, RNF113A

## Intervertebral Disc Disorder
Genes: ASPN, CILP, COL9A2, COL11A1, COL9A3, THBS2

## Glucagonoma
Genes: CDKN2C, CDKN1B, CDKN1A, CDKN2B, GCGR, MEN1

## Cryptogenic West Syndrome
Genes: POMC, HSD17B4, CRH, TSC2, TSC1, UPB1

## Lupus Anticoagulant
Genes: C1QA, C1R, STAT4, IRAK1, SPP1

## Erythermalgia
Genes: SCN9A, SCN11A, SCN1A-AS1, SCN10A, EXOSC9

## Congenital Posterior Urethral Valves
Genes: CHRM3, BNC2, SRCAP, IGF2, H19, FGFR2

## Pseudohypoparathyroidism
Genes: PRMT7, GNAS-AS1, STX16, PRKAR1A, PDE4D, GNAS

## Supranuclear Palsy
Genes: MAPT, TRA2B, SRSF2, STX6, EIF2AK3, MOBP


Collection: GeDiPNet 2023
